ZNF92 (zinc finger protein 92)
Homo sapiens, ChEA3 tissue library, ovary

Content: genes co-expressed with the factor in samples of this tissue

Co-expressed genes (300):
KIAA1143, KIF2A, MIS18BP1, OCLM, ATRX, PHF6, ANKRD12, RMI1, HSPA14, CASP8AP2, KIF20B, FANCB, CPLANE1, C1QL3, OR7E33P, CTAGE16P, ZNF107, CEP162, NEIL3, HORMAD1, ZNF849P, TTC21B, RAB41, OR7E117P, ZNF182,
CEP83, RAD50, KIF5B, RBM26, ZUP1, POLR3C, TLK1P1, PARPBP, RPL21P32, DORIP1, USP45, CTAGE11P, ETF1P1, ZNF281, RP11-561N12.2, ZNF280C, SLMAP, RP11-332O19.2, RP11-257I8.1, COX6CP8, CTD-2083E4.5, MTCO3P17, RP11-927P21.5, THAP12P2, AL121657.4,
MSANTD4, RP11-5A11.2, RP11-481A20.10, RP11-42O15.2, BNIP3P29, RPL5P18, RP11-107K17.2, IL6STP1, HIGD1C, RP3-415N12.1, RP11-18B3.3, RP11-310H4.6, HNRNPA3P8, SETP11, RP11-317B7.2, RP11-478B9.3, HNRNPA1P73, SEPTIN14P12, BTBD10P2, AC005776.1, RP11-2G17.1, SETP22, TYW3, MTND1P34, HNRNPA1P11,
FAM133CP, CYP3A7-CYP3A51P, FARSBP1, NPM1P28, RP3-405J10.5, TBC1D19, ZNF736P8Y, MTND2P40, AC006328.1, AC012005.2, ETV3L, RP13-93L13.1, RPL12P14, CTA-415G2.2, TPR, LIN9, PPATP1, AC126544.4, OR4A14P, CNOT6LP1, RP11-204E4.4, AC092106.1, IL33R, TTK, RP11-1217F2.9,
TERF1P1, AC023128.2, HNRNPKP3, RP11-22B10.3, ZCCHC9, RP11-484D2.3, RP11-102M11.1, AP000866.1, RP11-359H18.2, AC138517.6, AGGF1P3, ERMN, HNRNPCP8, AC139103.1, DUTP2, SMARCAD1, RP11-302F12.2, ZFP30, ZNF138, RPS13P2, HNRNPA1P37, CBX3P5, GPX1P2, CCDC14, YAE1,
RPS10P3, ICE2, RP11-495P10.10, AC009963.6, AC105402.2, RP11-729L2.2, SMC4, ZC3H15, HNRNPA1P36, SMC5, SEL1L2, BRCA2, RP11-365D23.4, AC124914.3, B4GALT6, PDCL3P4, RP11-365O16.5, ZNF507, DYNLT2, LDHBP2, HDAC2, DPY19L2, CDCA3, RPL31P58, MED21,
IKZF2, CKAP2, ZNF285, RP11-1074O12.1, CHD1, MTA3, RPL21P129, BAZ2B, NOL8, KIF23, ZMYM2, CHUK, GSX2, KRABD2, SCG3, ZNF37A, MPHOSPH8, DCAF13P3, TGS1, RPL31P7, CEP295, USP46, VN1R81P, TERF1, CCDC30,
ASPM, CENPI, OBI1, HNRNPA1P13, PMS1, MED7, RP11-382H24.2, NOTCH2NLA, AC007326.9, RP11-744D14.1, RP6-24A23.6, RPL5P17, LGI2, HNRNPDP1, RPL17P26, KRTAP4-1, AADAT, TAS2R63P, RP11-56B16.2, ETAA1, RPL12P4, RP4-714D9.4, WAPL, TOP2B, SETP14,
MLLT10, B3GAT2, TAS2R19, CEBPZ, SETP3, MTND4P13, CENPF, RP11-474L11.5, RP11-252O18.3, RB1, SMC3, FASTKD1, CENPE, PHF3, IMMP1LP1, QSER1, LSMEM1, KIF14, NTSR2, U2SURP, GPR171, PSIP1, CSE1L, KIF15, JMJD1C,
KIF18A, RP11-193I22.2, RPL17P20, UBTFL9, MND1, ANKRD26, CTC-463N11.1, PIK3CA, SNX4, ANAPC4, MTND6P4, SETP20, KCNK2, ZNF391, KATNA1, RPS3AP39, CAMSAP2, KIF27, CAPN7, PFN1P2, BRCC3, AQR, TBC1D12, CEP170, HSP90B3P,
CCDC18, FBXO5, SLFN12, HNRNPA1P43, GPR19, MTBP, VAMP7, CALM2P4, CTD-2542C24.14, KTN1, ESCO2, TBC1D31, RP11-9D8.1, LRR1, SLC25A52, WDR35, HSPA8P11, RP11-531F16.3, FZD4, RPL21P127, CNTLN, NDUFB9P2, HNRNPA1P12, USP9YP21, VSX2,
N4BP2, COPB1, RP11-430L17.1, GMEB1, TRMT13, COA1, RP11-1217F2.22, RPS4XP1, CCP110, USPL1, HAT1, ASTE1, RP11-432B6.3, RANBP2, E2F6P4, CEP44, UBE3A, CUL3, UACA, ZKSCAN8P1, TRIP11, PARD3, GOLGA4, SCAPER, MSH3
